Set: G-protein coupled receptor signaling pathway, coupled to cyclic nucleotide second messenger (GO:0007187)
Species: Caenorhabditis elegans
Database: WormEnrichr library GO Biological Process 2018
Set type: genes annotated to a Gene Ontology biological process

Genes (53):
- acy-1 (adenylate cyclase)
- acy-2 (adenylate cyclase)
- C24A8.6 (G-protein coupled receptors family 1 profile domain-containing protein)
- dop-1 (Dopamine receptor 1)
- dop-2 (Dopamine receptor 2)
- dop-3 (Dopamine receptor 3)
- dop-4 (Dopamine receptor 4)
- dop-5 (G-protein coupled receptors family 1 profile domain-containing protein)
- dop-6 (G-protein coupled receptors family 1 profile domain-containing protein)
- egl-30 (Guanine nucleotide-binding protein subunit alpha)
- F36D4.4 (G-protein coupled receptors family 1 profile domain-containing protein)
- gar-1 (G-protein coupled receptors family 1 profile domain-containing protein;putative muscarinic acetylcholine receptor gar-1)
- gar-2 (G-protein coupled receptors family 1 profile domain-containing protein;Muscarinic acetylcholine receptor gar-2)
- gar-3 (Muscarinic acetylcholine receptor gar-3)
- goa-1 (Guanine nucleotide-binding protein G(o) subunit alpha)
- gpa-1 (Guanine nucleotide-binding protein alpha-1 subunit)
- gpa-10 (Guanine nucleotide-binding protein alpha-10 subunit)
- gpa-11 (Guanine nucleotide-binding protein alpha-11 subunit)
- gpa-12 (Guanine nucleotide-binding protein alpha-12 subunit)
- gpa-13 (Guanine nucleotide-binding protein alpha-13 subunit)
- gpa-14 (Guanine nucleotide-binding protein alpha-14 subunit)
- gpa-15 (Guanine nucleotide-binding protein alpha-15 subunit)
- gpa-16 (Guanine nucleotide-binding protein alpha-16 subunit)
- gpa-17 (G Protein, Alpha subunit)
- gpa-18 (G Protein, Alpha subunit)
- gpa-2 (Guanine nucleotide-binding protein alpha-2 subunit)
- gpa-3 (Guanine nucleotide-binding protein alpha-3 subunit)
- gpa-4 (Guanine nucleotide-binding protein alpha-4 subunit)
- gpa-5 (Guanine nucleotide-binding protein alpha-5 subunit)
- gpa-6 (Guanine nucleotide-binding protein alpha-6 subunit)
- gpa-7 (Guanine nucleotide-binding protein alpha-7 subunit)
- gpa-8 (Guanine nucleotide-binding protein alpha-8 subunit)
- gpa-9 (Guanine nucleotide-binding protein alpha-9 subunit)
- gsa-1 (Guanine nucleotide-binding protein G(s) subunit alpha)
- npr-16 (G-protein coupled receptors family 1 profile domain-containing protein)
- npr-17 (putative G-protein coupled receptor C06G4.5)
- npr-18 (Neuropeptide receptor 18)
- npr-24 (G-protein coupled receptors family 1 profile domain-containing protein)
- npr-26 (G-protein coupled receptors family 1 profile domain-containing protein)
- npr-28 (G-protein coupled receptors family 1 profile domain-containing protein)
- octr-1 (G-protein coupled receptors family 1 profile domain-containing protein)
- odr-3 (Guanine nucleotide-binding protein alpha-17 subunit)
- ser-1 (G-protein coupled receptors family 1 profile domain-containing protein)
- ser-2 (G-protein coupled receptors family 1 profile domain-containing protein;Tyramine receptor Ser-2)
- ser-3 (G-protein coupled receptors family 1 profile domain-containing protein)
- ser-4 (G-protein coupled receptors family 1 profile domain-containing protein)
- ser-5 (G-protein coupled receptors family 1 profile domain-containing protein)
- ser-6 (G-protein coupled receptors family 1 profile domain-containing protein)
- ser-7 (G-protein coupled receptors family 1 profile domain-containing protein)
- tax-2 (Cyclic nucleotide-binding domain-containing protein)
- tax-4 (Cyclic nucleotide-gated channel)
- tyra-2 (Tyramine receptor tyra-2)
- tyra-3 (G-protein coupled receptors family 1 profile domain-containing protein)
